Organism: Mus musculus
Source: Alliance of Genome Resources disease annotations
Evidence codes: IEA electronic annotation

Associated genes (42):
- Agr2 (anterior gradient 2): marker via orthology, IEA based on AGR2 (Hsa)
- Akr7a5 (aldo-keto reductase family 7, member A5): marker via orthology, IEA based on AKR7A2 (Hsa)
- Calr (calreticulin): implicated via orthology, IEA based on CALR (Hsa)
- Ccnd1 (cyclin D1): marker via orthology, IEA based on CCND1 (Hsa) | implicated via orthology, IEA based on CCND1 (Hsa)
- Ccne1 (cyclin E1): implicated via orthology, IEA based on CycE (Dme)
- Ccne2 (cyclin E2): implicated via orthology, IEA based on CycE (Dme)
- Cd59a (CD59a antigen): marker via orthology, IEA based on CD59 (Hsa)
- Cd59b (CD59b antigen): marker via orthology, IEA based on CD59 (Hsa)
- Cdk4 (cyclin dependent kinase 4): marker via orthology, IEA based on CDK4 (Hsa)
- Cfhr2 (complement factor H-related 2): marker via orthology, IEA based on CFHR3 (Hsa)
- E2f1 (E2F transcription factor 1): marker via orthology, IEA based on E2F1 (Hsa) | implicated via orthology, IEA based on E2F1 (Hsa)
- Eif5a (eukaryotic translation initiation factor 5A): implicated via orthology, IEA based on HYP2 (Sce)
- Eif5a2 (eukaryotic translation initiation factor 5A2): implicated via orthology, IEA based on HYP2 (Sce)
- Foxm1 (forkhead box M1): marker via orthology, IEA based on FOXM1 (Hsa)
- Fubp1 (far upstream element (FUSE) binding protein 1): marker via orthology, IEA based on FUBP1 (Hsa)
- Glipr2 (GLI pathogenesis-related 2): marker via orthology, IEA based on GLIPR2 (Hsa)
- Got1 (glutamic-oxaloacetic transaminase 1, soluble): implicated via orthology, IEA based on GOT1 (Hsa)
- Hras (Hras proto-oncogene, GTPase): implicated via orthology, IEA based on Ras85D (Dme)
- Hspa8 (heat shock protein family A (Hsp70) member 8): marker via orthology, IEA based on HSPA8 (Hsa)
- Kras (Kras proto-oncogene, GTPase): implicated via orthology, IEA based on Ras85D (Dme)
- Mir155 (microRNA 155): marker via orthology, IEA based on MIR155 (Hsa)
- Mir494 (microRNA 494): marker via orthology, IEA based on MIR494 (Hsa) | implicated via orthology, IEA based on MIR494 (Hsa)
- Nras (Nras proto-oncogene, GTPase): implicated via orthology, IEA based on Ras85D (Dme)
- Pik3cg (phosphatidylinositol-4,5-bisphosphate 3-kinase catalytic subunit gamma): marker via orthology, IEA based on PIK3CG (Hsa)
- Pik3r2 (phosphoinositide-3-kinase regulatory subunit 2): implicated via orthology, IEA based on PIK3R2 (Hsa)
- Pld1 (phospholipase D1): marker via orthology, IEA based on PLD1 (Hsa)
- Ptprb (protein tyrosine phosphatase receptor type B): marker via orthology, IEA based on PTPRB (Hsa)
- Ptprm (protein tyrosine phosphatase receptor type M): marker via orthology, IEA based on PTPRM (Hsa)
- Rac1 (Rac family small GTPase 1): marker via orthology, IEA based on RAC1 (Hsa)
- Rala (Ras like proto-oncogene A): marker via orthology, IEA based on RALA (Hsa)
- S100a8 (S100 calcium binding protein A8 (calgranulin A)): marker via orthology, IEA based on S100A8 (Hsa)
- Smad2 (SMAD family member 2): marker via orthology, IEA based on SMAD2 (Hsa)
- Smad4 (SMAD family member 4): implicated via orthology, IEA based on Med (Dme)
- Tgfb1 (transforming growth factor, beta 1): marker via orthology, IEA based on TGFB1 (Hsa)
- Tgfb2 (transforming growth factor, beta 2): marker via orthology, IEA based on TGFB2 (Hsa)
- Tgfb3 (transforming growth factor, beta 3): marker via orthology, IEA based on TGFB3 (Hsa)
- Tgfbr1 (transforming growth factor, beta receptor I): implicated via orthology, IEA based on TGFBR1 (Hsa)
- Trp53 (transformation related protein 53): implicated via orthology, IEA based on p53 (Dme)
- Trp63 (transformation related protein 63): implicated via orthology, IEA based on p53 (Dme)
- Trp73 (transformation related protein 73): implicated via orthology, IEA based on p53 (Dme)
- Vegfd (vascular endothelial growth factor D): marker via orthology, IEA based on VEGFD (Hsa)
- Vnn1 (vanin 1): marker via orthology, IEA based on VNN1 (Hsa)

Disease: pancreatic ductal adenocarcinoma
A pancreatic adenocarcinoma that derives from pancreatic duct cells.
Identifier: DOID:3498
Synonyms: ductal adenocarcinoma of the pancreas; pancreatic tubular adenocarcinoma; PDAC
Parent terms: is a pancreatic ductal carcinoma; is a pancreatic adenocarcinoma
Child terms with annotated genes: pancreatic adenosquamous carcinoma (1)
